PD128791
Homo sapiens, Probes & Drugs

Targets (4):
- BRD4 (bromodomain containing 4): biochemical pActivity 7.77
- BRD2 (bromodomain containing 2): biochemical pActivity 7.82
- CREBBP (CREB binding lysine acetyltransferase): biochemical pActivity 5.89
- BRD3 (bromodomain containing 3): biochemical pActivity 7.72
